Organism: Homo sapiens
Source: Harmonizome dataset Sanger Dependency Map Cancer Cell Line Proteomics
Set type: cell line
Association: gene-cell line associations by differential expression of genes across cell lines
Measurement: protein expression by mass spectrometry

Higher abundance (98):
- POLR2H (RNA polymerase II, I and III subunit H)
- DHX29 (DExH-box helicase 29)
- MAZ (MYC associated zinc finger protein)
- ZNF622 (zinc finger protein 622)
- VPS33B (VPS33B late endosome and lysosome associated)
- FYTTD1 (forty-two-three domain containing 1)
- TBC1D9B (TBC1 domain family member 9B)
- IFT20 (intraflagellar transport 20)
- PARN (poly(A)-specific ribonuclease)
- ZWILCH (zwilch kinetochore protein)
- NMD3 (NMD3 ribosome export adaptor)
- SCAF1 (SR-related CTD associated factor 1)
- CDC37 (cell division cycle 37, HSP90 cochaperone)
- QNG1 (Q-nucleotide N-glycosylase 1)
- ANTXR1 (ANTXR cell adhesion molecule 1)
- CCDC73 (coiled-coil domain containing 73)
- RPL13 (ribosomal protein L13)
- EDEM3 (ER degradation enhancing alpha-mannosidase like protein 3)
- NAA25 (N-alpha-acetyltransferase 25, NatB auxiliary subunit)
- SERPINE2 (serpin family E member 2)
- CIC (capicua transcriptional repressor)
- SYNM (synemin)
- LOC105378547
- KRT2 (keratin 2)
- DDA1 (DET1 and DDB1 associated 1)
- LGALS3 (galectin 3)
- DNAJB1 (DnaJ heat shock protein family (Hsp40) member B1)
- CHD8 (chromodomain helicase DNA binding protein 8)
- ATOX1 (antioxidant 1 copper chaperone)
- ARFGAP1 (ARF GTPase activating protein 1)
- NDFIP1 (Nedd4 family interacting protein 1)
- ABCB6 (ATP binding cassette subfamily B member 6 (LAN blood group))
- ATP6V1B2 (ATPase H+ transporting V1 subunit B2)
- PEA15 (proliferation and apoptosis adaptor protein 15)
- C5orf22 (chromosome 5 open reading frame 22)
- NME7 (NME/NM23 family member 7)
- ATP6V1A (ATPase H+ transporting V1 subunit A)
- MOCS3 (molybdenum cofactor synthesis 3)
- MIER1 (MIER1 transcriptional regulator)
- NEXN (nexilin F-actin binding protein)
- LRRFIP2 (LRR binding FLII interacting protein 2)
- PTPN11 (protein tyrosine phosphatase non-receptor type 11)
- GPNMB (glycoprotein nmb)
- LANCL2 (LanC like glutathione S-transferase 2)
- CLIP1 (CAP-Gly domain containing linker protein 1)
- CTSL (cathepsin L)
- CSRP2 (cysteine and glycine rich protein 2)
- AKAP17A (A-kinase anchoring protein 17A)
- IL1RAP (interleukin 1 receptor accessory protein)
- AAMP (angio associated migratory cell protein)
- UNC119B (unc-119 lipid binding chaperone B)
- HK2 (hexokinase 2)
- MAPK1 (mitogen-activated protein kinase 1)
- OGFR (opioid growth factor receptor)
- TPT1 (tumor protein, translationally-controlled 1)
- ATP6V1G1 (ATPase H+ transporting V1 subunit G1)
- CTSZ (cathepsin Z)
- EIF2B1 (eukaryotic translation initiation factor 2B subunit alpha)
- BICD2 (BICD cargo adaptor 2)
- MFN1 (mitofusin 1)
- HLA-DRB4 (major histocompatibility complex, class II, DR beta 4)
- QDPR (quinoid dihydropteridine reductase)
- ASPA (aspartoacylase)
- PI4KA (phosphatidylinositol 4-kinase alpha)
- ADRM1 (ADRM1 26S proteasome ubiquitin receptor)
- FKBP1A (FKBP prolyl isomerase 1A)
- RAB7A (RAB7A, member RAS oncogene family)
- AKT1S1 (AKT1 substrate 1)
- BRCC3 (BRCA1/BRCA2-containing complex subunit 3)
- LOC105376797
- LOC100422168
- NAB2 (NGFI-A binding protein 2)
- EIF3G (eukaryotic translation initiation factor 3 subunit G)
- GSN (gelsolin)
- TRIOBP (TRIO and F-actin binding protein)
- LCK (LCK proto-oncogene, Src family tyrosine kinase)
- CNP (2',3'-cyclic nucleotide 3' phosphodiesterase)
- NDRG1 (N-myc downstream regulated 1)
- ACY1 (aminoacylase 1)
- ATP6V1H (ATPase H+ transporting V1 subunit H)
- HLA-DRB1 (major histocompatibility complex, class II, DR beta 1)
- ADGRL2 (adhesion G protein-coupled receptor L2)
- CCDC97 (coiled-coil domain containing 97)
- SPRY4 (sprouty RTK signaling antagonist 4)
- COG1 (component of oligomeric golgi complex 1)
- ABHD6 (abhydrolase domain containing 6, acylglycerol lipase)
- CDNF (cerebral dopamine neurotrophic factor)
- MYO9B (myosin IXB)
- CFAP47 (cilia and flagella associated protein 47)
- RPL15P19 (RPL15 pseudogene 19)
- MAT2A (methionine adenosyltransferase 2A)
- LAS1L (LAS1 like ribosome biogenesis factor)
- PYGB (glycogen phosphorylase B)
- C17orf75 (chromosome 17 open reading frame 75)
- PACSIN2 (protein kinase C and casein kinase substrate in neurons 2)
- CDK2 (cyclin dependent kinase 2)
- USP47 (ubiquitin specific peptidase 47)
- RTTN (rotatin)

Lower abundance (98):
LBR, SCRN2, ANO6, NOL9, ZBTB32, PRDM15, UBE2H, USP37, MAGT1, WDR82, MRPL22, NOL11, GALNT5, CYP51A1, MYH1, CEPT1, PPIG, CMBL, WDR75, CHST14, DHX33, PDCL, FNBP4, SUPV3L1, DACT3,
CALCOCO2, CASC3, GTF3C4, FUT8, OR7E7P, HTATSF1, MRPL37, RBM12B, RBM45, CDC40, THOC6, NUP85, PARD3, RABAC1, TRA2A, ANKRD17, NME6, CCAR1, XAB2, TMEM126A, MGME1, EMC6, BCS1L, CENPC, TERF2,
CWC22, DRG2, IFIT1, ZFAND6, GNA13, THOC7, MRPS30, ERGIC2, SMU1, FUCA2, TTK, PCNT, ANK3, TGS1, DDX10, CNST, SLC9D1, SDHAF2, XPO7, ALDH5A1, TM9SF1, BLOC1S1, CAAP1, NUP210, VDAC3,
NSUN4, TDP2, TTN, SATB2, SNX24, DICER1, RNF214, EMC4, GLE1, NYAP1, TOM1L1, STXBP3, NRAS, GIPC2, CCDC81, THOC2, PPP4R2, ADAM15, NSDHL, SLMAP, SYN1, PAAF1, ECE1

Gene list: HT-144
cell line derived from Melanoma Tumour (Cell Model Passports, SIDM00695)
Link: https://cellmodelpassports.sanger.ac.uk/passports/SIDM00695
